Disease: Cockayne syndrome B
Species: Caenorhabditis elegans
Database: Alliance of Genome Resources disease annotations
Description: A Cockayne syndrome that is characterized by severe physical and mental retardation, microcephaly, progressive neurologic and retinal degeneration, skeletal abnormalities, gait defects, and sun sensitivity with no increased frequency of cancer, and that has material basis in homozygous or compound heterozygous mutation in the gene encoding the group 6 excision repair cross-complementing protein on chromosome 10q11.
Identifier: DOID:0080908
Synonyms: Cockayne syndrome 2; COCKAYNE SYNDROME TYPE 2; Cockayne syndrome type B; Cockayne syndrome type II; CSB; group B Cockayne syndrome
Parent terms: is a Cockayne syndrome
Evidence codes: IEA electronic annotation

Associated genes (2):
- csb-1 (DNA repair and recombination protein RAD54-like): implicated via orthology, IEA based on ERCC6 (Hsa), Ercc6 (Rno), RAD26 (Sce)
- F53H4.6 (DNA repair and recombination protein RAD54-like): implicated via orthology, IEA based on ERCC6 (Hsa), Ercc6 (Rno), RAD26 (Sce)
